GO term: establishment of vesicle localization
Species: Rattus norvegicus
Database: Gene Ontology annotations
Description: The directed movement of a vesicle to a specific location.
Identifier: GO:0051650
Synonyms: establishment of vesicle localisation
Parent terms: is a vesicle localization; is a establishment of localization in cell; is a establishment of organelle localization
Child terms with annotated genes: synaptic vesicle transport (50); establishment of pigment granule localization (16); vesicle cytoskeletal trafficking (55); dense core granule transport (9); exosomal secretion (5); dense core granule exocytosis (13); clathrin-dependent extracellular exosome endocytosis (1)
Aspect: biological process
Evidence codes: IEA electronic annotation; ISO sequence orthology; ISS sequence or structural similarity

Genes annotated directly (7):
- Tesk1 (testis associated actin remodelling kinase 1): involved in, ISS; IEA; ISO
- Limk2 (LIM domain kinase 2): involved in, ISS; ISO
- Rab11a (RAB11a, member RAS oncogene family): involved in, IEA; ISO
- Syt11 (synaptotagmin 11): involved in, ISS; ISO
- Rab7a (RAB7A, member RAS oncogene family): acts upstream of or within positive effect, ISO
- Myo5a (myosin VA): involved in, IEA
- Ikbkg (inhibitor of nuclear factor kappa B kinase regulatory subunit gamma): involved in, ISO

Further genes annotated to more specific terms (106):
Actn4, Ap1g1, Ap1s2, Ap3b1, Ap3b2, Ap3d1, Ap3m1, Ap3m2, Ap3s1, Ap3s2, Arf1, Asip, Bicdl2, Bloc1s1, Bloc1s2, Bloc1s3, Bloc1s4, Bloc1s5, Bloc1s6, Btbd8, Cadps, Cadps2, Ccdc186, Cdk5, Cln3,
Cltb, Cops5, Ctnnb1, Dctn1, Dctn2, Dnm1, Dnm2, Dnm3, Dpysl2, Dtnbp1, Dync1i1, ENSRNOG00000062839, F8a1, Fgfr2, Fnbp1l, Fyco1, Gpr143, Hap1, Htt, Itga4, Kif13a, Kif13b, Kif1a, Kif1b, Kif1c,
Kif28, Kif5a, Kif5b, Kifc1, Kifc2, Lin7a, Lin7b, Lin7c, LOC134484027, Madd, Map2k1, Mreg, Mx1, Mx2, Mylk2, Myo1c, Myo7a, Nde1, Ndel1, Nlgn1, Pafah1b1, Ppfia2, Prkcz, Psen1, Rab11b,
Rab17, Rab1a, Rab27a, Rab3a, Rasgrp1, Rims1, Snap25, Snapin, Snca, Spg11, Steap3, Stxbp1, Stxbp2, Stxbp3, Sybu, Synj1, Syt10, Syt4, Syt6, Tanc2, Tmem230, Tor1a, Trak2, Trim46, Tsg101,
Unc13a, Unc13b, Unc13c, Unc13d, Vamp7, Wasl
